# OLIG3 (oligodendrocyte transcription factor 3)

Organism: Homo sapiens
Source: ChEA3 tissue library, fibroblast
Content: genes co-expressed with the factor in samples of this tissue

Co-expressed genes (300):
HOXB1, GALP, SP5, CLEC10A, CBLN1, PRDM14, RPRM, VAT1L, CYP26C1, AXIN2, NKX1-2, TUBB2A, TUBB2B, SPSB4, RP11-958J22.2, ZIC3, NKAIN4, RP11-92C4.4, ZFP57, TNFRSF8, RP3-406A7.1, PPP1R1A, WNT10B, SPATA31A5, EEF1A1P27,
SALL3, DRAXIN, FGFR3, STOX1, RP11-329A14.2, GS1-590J6.2, HOXA1, RP11-395B20.2, PRTG, RP11-166J22.1, IRX2, PLAAT5, VRTN, RP11-1036E20.7, AC104076.2, RNF43, GJA1, RP11-392C20.1, RP11-543E8.2, GBX2, HAS3, PODXL, RPSAP25, GRB14, MYCN,
ALPL, CNTNAP2, COBL, NLRP2, CACHD1, SLC16A9, RP11-549B18.3, RP11-30M20.1, COL18A1, NPM1P43, RP11-347C18.1, FGF3, THAP12P4, SEMA6A, ADAMTS19, RP11-759L5.2, RAD23BP2, NMU, NKD1, FOXI3, GLT1D1, SPTBN2, ZNF423, FAM74A3, DPYSL3,
RP11-109P14.8, SERPINH1P1, RGMA, NASP, TSPAN18, WNT8A, AP000593.5, RANP3, NANOGP2, CFAP95, TRIM24, ADGRL2, NHSL3, CTSV, RPLP0P11, RP11-429H5.1, CRABP1, TENT5B, TBL1Y, TBX22, LHFPL4, COL26A1, PEG3, RP11-572M11.2, RCOR2,
CLEC4D, BCL9, COL9A3, SYT6, FGFR2, ARHGEF16, RP11-28P17.3, RBM38, CBX2, LRRN1, VASH2, TMEM88, CLDN6, CDC42BPG, PPP1R3B, RP1-146I3.1, ARID3B, AIF1L, CTD-2061E19.1, GLDC, VANGL2, TEAD2, UNC93A, BEND3, NMRK2,
SALL4, BMI1P1, CFC1B, AC005229.5, UNG, LRATD2, GPRC5B, HNRNPM, LIN28A, MARCKSL1, PLCH1, GPC4, RCC2, CUX2, TMEM132C, IGF2BP1, EPOP, DACT1, PWP2, ISYNA1, RPS23P7, SMARCD1, IGDCC3, SOX21, RPS15AP25,
GARIN1B, ZFP42, RP4-803A2.1, KIF26A, VDAC2P2, TMSB4Y, GDPD2, ILF3, CECR2, MEX3A, PRODH, RAB15, SALL1, EPHA7, GAD1, ASS1P6, ZIC2, MYL7, CHD7, TUNAR, FRAT2, GPR19, RP11-389O22.4, RNF44, AC114755.4,
FABP5, CNMD, TTLL4, LSR, PATZ1, PLEKHG4B, SOX15, TTC29, GALNT8, DBNDD1, SALL4P1, PIM1, AUTS2, FGF19, SMO, LINGO1, HNRNPA1, AC007325.2, DNAJB5, JPT2, FBN3, GJA10, ZNF729, MYCL, MBTD1,
ACTR3P3, RP11-204K16.1, SYNGAP1, CAMKV, CELSR2, ODC1, ILDR2, SLC25A13, LRRTM1, HIC2, SOX2, DSC2, B4GALNT3, ANP32A, NODAL, ZNF48, EIF1P4, RP11-60C6.8, ADD2, HNRNPA3P15, MACROH2A2, PAICS, GRIK5, C13orf42, STOML3,
APELA, SPATA31A3, REC8, PRKCQ, FAM131B, RP11-536C10.11, RESF1, RPSAP23, KLHL4, EIF4A1P6, RP11-277E18.2, AFDN, SMARCC1, ORC1, NECTIN1, ACTA1, IGLON5, CD24, PDE7A, EPB41L5, INPP5F, ZNF608, FIGNL2, FNBP1L, GREB1L,
PROM1, KLHL23, ZNF208, ERBB2, TCF3, ANXA3, RP11-547M24.1, N4BP3, ARHGAP45, ZNF676, NPM1P52, TRIM71, GALNT17, PCDH8, MSANTD3-TMEFF1, ARVCF, PBX2, CTNNA3, G3BP2, MYO5C, RPSAP28, NAP1L3, LA16C-60G3.7, AC018641.7, NKAIN1,
SP8, CPXM1, RP11-83M16.4, CST1, HMGB3, LRRN2, RTP1, OTX2, WSCD1, LAMA5, CARD11, CAD, TOX3, YBX2, LOC102724560, NUCLEOLINP2, PRR36, TRIM28, IL17RD, CDX4, SLC25A29, F11R, RPL29P24, VDAC1P10, NXPH2
